H2AFY2
Homo sapiens, Enrichr library BioPlex 2017

Set type: proteins that physically interact with the named protein or belong to its complex
Resource: http://bioplex.hms.harvard.edu/

Genes (85):
APLF, BBX, BMS1, BRIX1, CCNT1, CCNT2, CDKN2AIP, CEBPZ, CENPC, CENPQ, DDX18, DDX21, DDX24, DDX31, DDX51, DHX57, DKC1, DNAAF2, EBNA1BP2, GLYR1, GTPBP4, H2AC21, H2BC1, H3-7, HEXIM1,
IPO9, MACROH2A1, MAK16, MCM2, MCM4, MMS22L, MRPL34, MRTO4, MYBBP1A, NKAPD1, NLE1, NOC3L, NOP2, NSA2, NUFIP1, PARP2, PATZ1, PDCD11, PPAN-P2RY11, PPM1G, PRP4K, PUM3, PURB, RBM19, RBM28,
RBM34, REXO4, RFC1, RIOX2, RPF1, RPF2, RPL15, RPL26L1, RPL3, RPL37A, RPL4, RPL7A, RPL7L1, RPL8, RPLP0, RPS13, RRP8, RRS1, RSBN1, SPTY2D1, SSRP1, SUPT16H, TEX10, TONSL, TRIM26,
TRMT1L, TUBA8, URB1, URB2, XPC, ZC3H8, ZCCHC17, ZFP62, ZNF189, ZNF770
